GO term: voltage-gated sodium channel activity involved in cardiac muscle cell action potential
Species: Xenopus laevis
Database: Gene Ontology annotations
Description: Enables the transmembrane transfer of a sodium ion by a voltage-gated channel through the plasma membrane of a cardiac muscle cell contributing to the depolarization phase of an action potential. A voltage-gated channel is a channel whose open state is dependent on the voltage across the membrane in which it is embedded.
Identifier: GO:0086006
Parent terms: is a voltage-gated sodium channel activity
Aspect: molecular function
Evidence codes: IEA electronic annotation

Genes annotated directly (2):
- scn5a.S (sodium channel, voltage gated, type V alpha subunit S homeolog): enables, IEA
- scn5a.L (sodium channel, voltage gated, type V alpha subunit L homeolog): enables, IEA
